Organism: Homo sapiens
Source: Enrichr library Pfam InterPro Domains
Set type: genes whose proteins contain a domain or belong to a family
Resource: ftp://ftp.ebi.ac.uk/pub/databases/interpro/

Genes (43):
- ABCA1 (ATP binding cassette subfamily A member 1)
- ABCA10 (ATP binding cassette subfamily A member 10)
- ABCA12 (ATP binding cassette subfamily A member 12)
- ABCA13 (ATP binding cassette subfamily A member 13)
- ABCA3 (ATP binding cassette subfamily A member 3)
- ABCA4 (ATP binding cassette subfamily A member 4)
- ABCA5 (ATP binding cassette subfamily A member 5)
- ABCA6 (ATP binding cassette subfamily A member 6)
- ABCA7 (ATP binding cassette subfamily A member 7)
- ABCA8 (ATP binding cassette subfamily A member 8)
- ABCA9 (ATP binding cassette subfamily A member 9)
- ABCB1 (ATP binding cassette subfamily B member 1)
- ABCB10 (ATP binding cassette subfamily B member 10)
- ABCB11 (ATP binding cassette subfamily B member 11)
- ABCB4 (ATP binding cassette subfamily B member 4)
- ABCB5 (ATP binding cassette subfamily B member 5)
- ABCB6 (ATP binding cassette subfamily B member 6 (LAN blood group))
- ABCB7 (ATP binding cassette subfamily B member 7)
- ABCB8 (ATP binding cassette subfamily B member 8)
- ABCB9 (ATP binding cassette subfamily B member 9)
- ABCC10 (ATP binding cassette subfamily C member 10)
- ABCC11 (ATP binding cassette subfamily C member 11)
- ABCC12 (ATP binding cassette subfamily C member 12)
- ABCC2 (ATP binding cassette subfamily C member 2)
- ABCC3 (ATP binding cassette subfamily C member 3)
- ABCC4 (ATP binding cassette subfamily C member 4 (PEL blood group))
- ABCC5 (ATP binding cassette subfamily C member 5)
- ABCC8 (ATP binding cassette subfamily C member 8)
- ABCD1 (ATP binding cassette subfamily D member 1)
- ABCD2 (ATP binding cassette subfamily D member 2)
- ABCD3 (ATP binding cassette subfamily D member 3)
- ABCD4 (ATP binding cassette subfamily D member 4)
- ABCE1 (ATP binding cassette subfamily E member 1)
- ABCF1 (ATP binding cassette subfamily F member 1)
- ABCF2 (ATP binding cassette subfamily F member 2)
- ABCF3 (ATP binding cassette subfamily F member 3)
- ABCG1 (ATP binding cassette subfamily G member 1)
- ABCG2 (ATP binding cassette subfamily G member 2 (JR blood group))
- ABCG4 (ATP binding cassette subfamily G member 4)
- ABCG5 (ATP binding cassette subfamily G member 5)
- ABCG8 (ATP binding cassette subfamily G member 8)
- CFTR (CF transmembrane conductance regulator)
- IPR003439

Set: ABC transp like
